Organism: Homo sapiens
Source: miEAA, miRPathDB GO Molecular function mature

microRNAs (6):
hsa-miR-200a-3p, hsa-miR-222-3p, hsa-miR-376a-5p, hsa-miR-543, hsa-miR-615-3p, hsa-miR-888-5p

microRNA set: ubiquitin-specific protease binding
